Transcription factor: Rfx7 (regulatory factor X, 7)
Species: Mus musculus
Database: DoRothEA, low-confidence levels D and E
Confidence scale: A (highest, curated) to E (lowest, predicted from motifs or co-expression)

Confidence E, positive mode of regulation (407):
Vps13c, Top2b, Zfp207, Qser1, Casp8ap2, Paxip1, Phactr4, Tnks, Eif2ak2, BC055324, Rbm26, Ankfy1, Ddx46, Csnk1g1, Nrip1, Hsf2, Tmx1, Mppe1, Sp3, Pphln1, Polh, Ankrd13a, Nfxl1, Rbl1, Zfp953,
Tbc1d32, Polr2b, Slc35d1, Cep295, Med14, Etv6, Ncoa3, Ttc21b, Relch, Acbd5, Tubgcp3, Ptpn4, Naa25, Dop1a, Dennd1b, Smc3, Ufl1, Map3k4, Tmtc3, Mga, Ankrd28, Nemf, Rictor, Mms22l, Mis18bp1,
Git2, Lancl1, Dhx57, Xpo7, 5730455P16Rik, Mettl25, Dnajb14, Lcorl, Rfx5, Mre11a, Zmym2, Man1a2, Lmbrd2, Chd2, Nemp1, Prrc1, Slc25a40, Wdfy1, Zdhhc13, Cpsf3, Prpf40a, Haus6, Synrg, Bltp3a, Zfyve26,
Mcm9, Pomk, Taf2, 4930579G24Rik, Zfp595, Fanci, Xrn1, Pdik1l, Aqr, Chd8, Ankib1, Cd47, Med23, Ncoa2, Rad17, Fancd2, Arid2, Ralgapb, Acvr2a, Tbcel, Prpsap2, Kif20b, Ikzf2, Tmem131, Nfat5,
Tet2, Bicral, Tnrc6b, Trub1, Gtf3c4, Dennd4c, Chd6, Cyld, Pds5a, Zfp236, Fbxw8, Apaf1, Dlg1, Bub3, Lnpep, Vps13a, Cep57, Akap11, Sesn3, Tmcc1, Cnot6, Tmem209, Arid1b, Ric1, Sltm,
Zfp607a, Arid4b, Sass6, Fam91a1, Ndc1, Skp2, Zfp618, Scai, Nup153, Cdkl5, L2hgdh, Slc25a46, Tbc1d4, Kmt2a, Fbxo48, Cask, Zc3hav1l, D16Ertd472e, Suv39h2, Birc6, Lrig2, Malt1, Nfrkb, Cbx5, Slc35a3,
Ctdspl2, Scaf11, Pggt1b, Avl9, Ddhd1, Lrba, Prim1, Usp8, Slc12a6, Nin, Tmpo, Ckap2, Fzd6, Mib1, Cnot6l, Xiap, Suz12, Spg11, Vps13b, Rbm43, Tpp2, Zfp738, Rsf1, Slf1, Mapk14,
Fancm, Adnp, Cand1, Zfp607b, Nup107, Kmt2c, N4bp1, Cep120, Anapc1, Nhlrc3, Creb1, Maco1, Hps3, Cpsf6, Zbtb37, Zfp457, Wrn, Taok3, Stxbp5, Casp2, Angel2, Ltn1, Dync1li2, Brca2, Ints2,
Btaf1, Dpp8, Rab3gap2, Wdr11, Usp28, Usp24, Ubp1, Zmym4, Alg10, Togaram1, Sipa1l1, Cacnb4, Nup205, Cpox, Krit1, Rnf111, Klhl28, Hmg20a, Sepsecs, Cdk13, Heatr5b, Cenpk, Gp1ba, Zfp626, Usp45,
Tyw5, Usp30, Cmtm1, Trim33, Rc3h2, Klhdc10, Cul4a, Ap5m1, Prrc2c, Mrpl42, Fgd6, Rmi1, Arid1a, Spdl1, Uba3, Smarcad1, Rbak, Wdhd1, Baz2b, Bag4, Gtf2i, Rfx3, Spast, Mapk8, Strn,
Rasa1, Ubxn7, Zfp148, Slc39a10, Robo1, Sp1, Edrf1, Akap9, Plk4, Slc9a5, Mef2a, Asxl2, Zfp850, Zbtb44, Ino80d, Gstcd, Ireb2, Dnajc24, Tgfbrap1, Arid4a, Atm, Lin54, Rest, Elmod2, Wdr26,
Rigi, Gorab, Pus7l, Kntc1, Cdk12, Zfp280c, Dip2b, Atad2b, Mblac2, Zbtb41, Atp7a, Rreb1, Topbp1, Ago1, Brip1, Acap2, Kdm5a, Tmem161b, Zcchc4, Ptar1, Mrtfb, Tasor, Clasp2, Map3k2, Chd9,
Casp8, Smc2, Gnptab, Fam120c, Kif2a, Npat, Tbc1d9, Exoc1, Skic3, Bptf, Phtf2, Dtx3l, Srsf10, Dmxl1, G2e3, Zfp507, Rcor3, Mtx3, Vwa8, Proser1, Dcp1a, Zfp60, Ssr1, Kdm4a, Usf3,
Nf1, Atg2b, Ccar1, Thoc2, Mphosph9, Trpm7, Rbbp4, Ankrd50, Scyl3, Vps36, Wdr36, Rsbn1l, Orc2, Phc3, Trim59, Elk4, Xpo4, Rpap2, Pkn2, Evi5, Stk4, Helz, Ppip5k2, Dcaf17, Snrnp200,
Pum1, Rif1, Zfp59, Parg, Atf7ip, Mbtd1, Heatr1, Rbm41, Sike1, Nup155, Tab3, Mtbp, AI597479, Cept1, Samtor, Sft2d2, Zzz3, Ipo8, Nsd1, Pan3, Smc6, Atad5, Tmem120a, Dnajc10, Appl2,
Tmed8, 3110001I22Rik, Washc4, Nup160, Snx30, Hycc2, Ythdc2, Brox, Ago4, Kdm3b, Zfp292, Med13, Usp48, Ciao1, Map3k1, Pikfyve, Brwd3, Atg14, Mettl8, Mgme1, Fbxo38, Lnx2, Pex1, Tnks2, N4bp2,
Naa16, Pigb, Zfp30, Rad50, Vcpip1, Foxj3, Plcl2
